deoxycytidyl transferase activity
Xenopus tropicalis, Gene Ontology annotations

Catalysis of the insertion of a dCMP residue opposite a template abasic site in DNA.

Identifier: GO:0017125
Parent terms: is a nucleotidyltransferase activity
Aspect: molecular function
Evidence codes: IBA biological aspect of ancestor

Genes annotated directly (1):
- rev1 (REV1, DNA directed polymerase): enables, IBA
